microRNA set: RMND1
Species: Homo sapiens
Database: miEAA, NPInter mature

microRNAs (2):
hsa-miR-3167, hsa-miR-384
